Gene list: Human papillomavirus 171 E1
Species: Homo sapiens
Database: Enrichr library Virus-Host PPI P-HIPSTer 2020
Set type: human proteins that interact, or are predicted to interact, with a virus or viral protein
Resource: http://phipster.org/

Genes (22):
- STAT1 (signal transducer and activator of transcription 1)
- YWHAH (tyrosine 3-monooxygenase/tryptophan 5-monooxygenase activation protein eta)
- ELAVL1 (ELAV like RNA binding protein 1)
- BRCA1 (BRCA1 DNA repair associated)
- YWHAE (tyrosine 3-monooxygenase/tryptophan 5-monooxygenase activation protein epsilon)
- CTNNB1 (catenin beta 1)
- VCP (valosin containing protein)
- GRB2 (growth factor receptor bound protein 2)
- NPM1 (nucleophosmin 1)
- YWHAB (tyrosine 3-monooxygenase/tryptophan 5-monooxygenase activation protein beta)
- YWHAG (tyrosine 3-monooxygenase/tryptophan 5-monooxygenase activation protein gamma)
- TERF1 (telomeric repeat binding factor 1)
- YWHAZ (tyrosine 3-monooxygenase/tryptophan 5-monooxygenase activation protein zeta)
- TARS1 (threonyl-tRNA synthetase 1)
- TERF2 (telomeric repeat binding factor 2)
- STAT3 (signal transducer and activator of transcription 3)
- TK1 (thymidine kinase 1)
- ATM (ATM serine/threonine kinase)
- YWHAQ (tyrosine 3-monooxygenase/tryptophan 5-monooxygenase activation protein theta)
- TAP2 (transporter 2, ATP binding cassette subfamily B member)
- SFN (stratifin)
- SRC (SRC proto-oncogene, non-receptor tyrosine kinase)
